Organism: Homo sapiens
Source: GenCC gene-disease validity submissions

Genes (1):
- PPT1 (palmitoyl-protein thioesterase 1): supportive (autosomal recessive, Orphanet) PMID:7637805 PMID:32412666

Disease: late infantile neuronal ceroid lipofuscinosis 1
Identifier: MONDO:0979340
